HP_DELAYED_PUBIC_BONE_OSSIFICATION
Homo sapiens, MSigDB 2026.2.Hs, Human Phenotype Ontology

Delayed pubic bone ossification. Delayed maturation and calcification of the pubic bone. [https://orcid.org/0000-0002-0736-9199]

Exact source: HP:0008788

Members (8):
COL2A1, DMRT2, NKX3-2, GJB2, SIK3, CBFB, GJB6, RUNX2
